pteridine-containing compound biosynthetic process
Sus scrofa, Gene Ontology annotations

The chemical reactions and pathways resulting in the formation of any compound containing pteridine (pyrazino(2,3-dipyrimidine)), e.g. pteroic acid, xanthopterin and folic acid.

Identifier: GO:0042559
Synonyms: pteridine and derivative biosynthesis; pteridine and derivative biosynthetic process; pteridine-containing compound anabolism; pteridine-containing compound biosynthesis; pteridine-containing compound formation; pteridine-containing compound synthesis
Parent terms: is a biosynthetic process; is a pteridine-containing compound metabolic process
Child terms with annotated genes: tetrahydrobiopterin biosynthetic process (8); folic acid-containing compound biosynthetic process (14)
Aspect: biological process
Evidence codes: IEA electronic annotation

Genes annotated directly (1):
- GCH1 (GTP cyclohydrolase 1): involved in, IEA

Further genes annotated to more specific terms (19):
MTHFD2L, MTHFD1, MTHFS, SLC46A1, FPGS, TYMS, ALDH1L1, PCBD2, A0A8W4FDH0, SHMT1, MTHFD2, MTHFD1L, DHFR, MTHFR, PTS, SPR, SHMT2, QDPR, PCBD1
